# ZNF507 (zinc finger protein 507)

Organism: Homo sapiens
Source: ChEA3 tissue library, adipose
Content: genes co-expressed with the factor in samples of this tissue

Co-expressed genes (300):
ZNF721, ZNF585A, NR2C2, SMC5, CNTRL, XRN1, AKAP11, SAMD8, RSF1, MYSM1, RBSN, TASOR, CDC73, ZNF292, RIF1, PDS5B, ELK4, SCAF11, ZFC3H1, ZNF621, NR3C2, NSD3, SOS2, PHF3, DDHD1,
ATF7IP, PIK3C2A, GOLGA4, TRIP11, ICE2, BCLAF1, STK3, CCDC186, VIRMA, DIAPH2, SLK, CAMSAP2, ICE1, PCM1, SH3D19, TEAD1, CREBRF, AHCTF1, PIKFYVE, GOLGB1, BRWD3, CLASP2, BRAF, DICER1, BDP1,
MKLN1, AHI1, CAPN7, TPR, TCERG1, ZNF654, EEA1, BLTP1, USP15, CSPG4P12, DNAJB14, USP34, SANBR, KANSL1L, PARP11, ZNF708, MAP3K2, ATG2B, SETD7, TERF1, ZDHHC21, TRDMT1, ZNF432, RBMS3, PHC3,
SENP6, LATS1, CEP290, USF3, ZNF587, CAPS2, QSER1, LRIG2, BMPR2, FAM13B, FIGN, ZNF736, PCF11, CRLF3, LYST, LARP4B, MON2, CEP295, ZNF107, NFX1, DZIP3, ZNF280D, LTN1, RAD51D, MAML2,
VPS13A, CEP135, ZBTB37, HELZ, DDI2, CEP162, NPAT, CRYBG3, ZBTB44, UBR5, KRIT1, EPS15, FER, RORA, BAZ2B, SEC24B, SBNO1, LMBR1, ITSN2, FRYL, ZNF354C, LRP6, TLR4, PM20D2, MLH3,
CTD-2245F17.3, NRIP1, BRWD1, WDR35, TRMT10B, RELCH, ZNF441, TMEM106B, N4BP2L2, THUMPD1, AVL9, ZNF33A, UTRN, MYCBP2, MED23, CNOT6L, USP9X, INO80D, RFX7, MDM4, ZKSCAN8, SETX, UBN2, SOX5, DDR2,
TOGARAM1, CEP126, DPP8, TRAF6, NIPBL, CHD9, SCAI, KTN1, TUT4, SMARCA2, ARHGAP21, SLC30A4, PKN2, PLEKHA5, MED13L, EGFR, KDM7A, UBR3, ZNF136, TTC21B, PIAS1, ZNF141, ZNF264, DGKH, ATP7A,
PLCB1, GK5, MIS18BP1, DLG1, RP11-313J2.1, ARID4A, ZC3H11A, ZNF41, ELF2, SPEF2, GAB1, TMC2, KAT6A, BTBD8, TTC3, VPS13C, PREX2, ZDBF2, TYW5, B4GALNT2, ZNF451, SMG1, ARHGAP29, ASH1L, CFLAR,
POLK, ALPK1, BOD1L1, DDX6, DGKE, KLF3, USP45, ZNF655, USP13, ANGEL2, ZNF841, NF1, YES1, POU2F1, CILK1, NCOA7, PTPN11, SMCHD1, ZNF234, RBMS2, ZBTB25, YTHDC2, ESYT2, TRIP12, AFF1,
PPIP5K2, STRN, THAP6, KMT2C, GCC2, ZSCAN30, FMO5, ZNF431, KIF13A, CD2AP, SECISBP2, GXYLT1, MRTFB, CCDC66, BICRAL, RABGAP1L, KIDINS220, ZNF521, LIFR, MARCHF6, DOCK1, CYP2R1, TACC1, PCNX1, AGO3,
CLOCK, ZNF704, ZNF780A, KLHL24, ALG10B, SPAG9, SOCS4, ASXL2, NBPF19, AKAP9, ZNF776, WDFY2, PLEKHM3, MCM9, ANKRD44, TRIM33, OGA, HYCC2, ZNF8, SHPRH, KIF16B, DHX36, SENP7, JMJD1C, STAG1,
DENND11, ZNF24, SYNJ1, DNM3, CELF2, ARHGEF12, ZFP14, RAB3GAP2, PRDM5, GPR155, SP1, OTUD4, SPIDR, ZNF737, RP11-226E21.4, RNF180, NIN, NRDE2, TENM1, MAP4K3, ZMYM6, TCEANC2, CH17-472G23.4, RMND5A, RB1CC1
